# Nr1d2 (nuclear receptor subfamily 1, group D, member 2)

Organism: Mus musculus
Source: ChIP-Atlas target genes
Method: ChIP-seq peaks within 1 kb of the transcription start site, averaged over public experiments; at most 1,000 genes are listed

Genes ranked by mean peak score (1000):
Lemd2, Spink10, Fbxo38, Usp31, Prkcsh, Odad3, Slmap, Slx4ip, Mkks, Cradd, Cxxc1, Rcc1l, Arsg, Txndc15, Slc26a8, Mapk14, Szrd1, Map1lc3b, Uqcrh, Lrrc41, Farsa, Pnpla6, Cdk5rap2, Cacul1, Cdkn1a,
Garin5a, Emc10, Coq8a, Kat7, Serpina3m, Bhmt, Tpgs1, Knstrn, Rab7, Cbs, Ndrg3, Nnmt, Apon, Tubb2a, Frat1, Tchhl1, A630076J17Rik, Psmb5, Supt5, Fga, Asmt, Nr0b2, C3, Hacd2, Apoa2,
Bmal1, Tor1a, Exosc2, Creld2, Alg12, Mtrnr2l7, Rdh7, Otulin, Mcmbp, Clock, Haao, Gpx7, Cyp2a22, Usf1, Cuedc2, Ccdc174, Morf4l1, Acnat2, G6pc1, Rassf5, Gbp10, Tomm40l, Leap2, Tbc1d17, Akt1s1,
Khdc4, Ndrg2, Rps27rt, Rab13, Sema4g, Ccdc124, Apof, Gtf3c6, Slc38a7, Hacl1, Btd, Bdh1, Chic2, Ndufs2, Cep350, Eef2, Zfhx2, Slc35d1, Dcun1d4, Tmprss6, A430005L14Rik, Leo1, Sorbs3, Abhd11, Cfb,
Lipc, Dlc1, Ech1, Ttpa, Nr3c1, Zfp672, Sh3bp5l, Cth, Chtop, Sec16b, Gpt, Mettl3, Cyp7a1, Tnrc6c, Slc68a1, Pafah2, Dppa3, Rnf125, Mup12, Fam222a, Entpd8, Cyp2a12, Wfdc21, Kmo, Mief2,
Sh3pxd2a, Vps35l, Caprin1, Uroc1, Yy1, Rwdd3, Ca5a, Zfp524, Mup1, Fiz1, Rarres1, Leprotl1, Napepld, Pros1, Garem1, Zfp689, Fbxl19, Chd1l, Ppp1r3b, D630039A03Rik, Trappc2b, C6, Tbcel, N4bp1, Gbp6,
Acsl1, Kng2, Tnk2, Fcna, Trak1, 1600014C10Rik, Ly6g2, Cyp2d22, Xdh, Ttyh2, Ces2e, Tars1, Retreg1, Akap1, Rrm1, Ddc, Cyp3a13, Hsd17b2, Gstm7, Cobll1, Oasl1, Zfp292, Serpina1b, Acsm1, Ilrun,
Rpl13a, Tex14, Pck1, Slc6a12, Prr14, St6gal1, Shld1, Acox2, Gatd1, Pparg, Mthfr, Faah, Clcn6, Amacr, Pacsin2, Itih3, Ifih1, Dram2, Cpb2, Cept1, Rbm47, Idh1, Acvr1, Fetub, Fah,
Slc29a1, Abcb11, Cgnl1, Irf9, Prlr, Rrn3, Fcer1g, Inf2, Igfals, Pnpla3, Dsc2, Slc22a7, Rab6a, Fgl1, Wnt5b, Sec14l4, Zfp882, Psen2, Pdik1l, Ca14, Gm20346, Smlr1, Aass, Mup22, Rps29,
Ugt2b1, Sqor, Exoc7, Zfp36l2, Tmem171, Cmbl, Elovl6, Usp6nl, Myd88, Gjb1, F2, Acaa1a, Cyth1, Timd2, Slc47a1, Mup2, Mup11, Slc1a4, Hadh, Upp2, Ten1, Acox1, Lnx2, Cyp4f14, Nrg4,
Gata4, Slco2b1, Repin1, Proc, Tymp, Slc25a48, Nr1d1, Adcy10, Smyd1, Mup14, Arpin, Echdc3, Ptpa, Crat, Cmtm8, Steap3, Serpina11, Cers2, Emc6, Pex16, Luc7l2, Rnf5, Mup17, Itm2b, Eif5a,
Cln3, Nostrin, Eif4g2, Rsad1, Phb2, Nags, Emg1, Zfand2b, Calu, Mbl1, Gucd1, Ttr, Prepl, Gbp11, Camkmt, Igf2, Abca8b, Fxyd1, Lima1, Epha1, Nabp1, Rab43, Cluh, Enpep, Kdm3a,
Casp8, Pcca, Ndst1, Lyst, Aldh2, Acadm, Ccdc25, Mlf2, Grb7, Mrpl2, Klc4, Ankrd6, Nf2, Ip6k2, Abhd17b, 1110059E24Rik, Phf8, Mup16, Ndufb5, Mrpl47, Pdk4, Atxn7l1, Cyp4a10, Ap3d1, Apoc3,
Tango6, Ahcyl1, Ccdc167, Rdm1, Ldha, Slc23a1, Cebpb, Acaa1b, Mup19, Glyctk, Slc25a47, Mup8, Il15ra, Fgb, Asgr1, Mal2, Arhgef19, Stub1, Etnppl, Tedc2, Itih2, Zfyve1, Ldb3, Rnase4, Med25,
Cyp2d40, Ang, Hgd, Ces1d, Tmem37, Imp4, Etv6, Vma22, Psmd3, Ceacam1, Hjv, Cabcoco1, Nadk2, Cnnm2, Cd302, Hyal2, Cish, Cdca7, Comt, Slc6a13, Chdh, Prpsap1, Ablim1, Gbp7, Clmn,
Akr1b7, Pcif1, Mup15, Acot12, Pnpo, Mup7, Sardh, Hes6, Tspan10, Hal, Sdsl, Scp2, Mrpl4, Atosa, Rnase10, Mpzl2, Rpl36, Pla2g6, Nfe2l2, Eapp, Acot1, Mat1a, A630095N17Rik, Washc4, Slc22a1,
Slc15a5, Them7, Zbp1, A1cf, Olfm3, Ifnar2, Grtp1, Gabpb2, Fam13a, Crls1, Cyp3a25, Ca3, Snx10, N4bp2l2, Alkbh7, Itga1, Ptma, Rdh16, Pym1, Lzts2, Sult2a8, Lrp1, Inhbe, Gck, Orai1,
Ssbp3, Arhgap23, Necab1, Cyp17a1, Ptprd, Daxx, Cyp3a59, Urah, Ptp4a2, Nr1h3, Fgd4, Klhl33, Cpn2, Pdp2, Tor1aip2, Tor1aip1, Ugt3a2, Elob, Zcchc4, Polg, Mrpl24, Kynu, Zfp1, Inpp5f, Igtp,
Fbxo8, Cyp3a11, Socs2, Lpar6, Hbs1l, Agt, Gsap, Fitm2, Wiz, Rab5if, Pbx1, Mgst1, Slc17a1, Ppp1r21, Cited2, Nfib, Tmem219, Sbno2, Dlat, C4b, Apoa5, Saa1, Tpt1, Hgfac, Hpd,
Sphk2, Pdlim5, Prune1, Pdzk1, Mindy1, Cd160, Mup18, Slc22a26, Keg1, Nrep, Nr6a1, Nfil3, Spp2, Cyp4a31, Cideb, Rcl1, Hpx, C2, C130074G19Rik, Tra2b, Pcbp1, Inhbc, Ggt6, Errfi1, Crip2,
Sntg2, Snrk, Smad3, Pink1, Herc2, Coq10a, Lbp, Tmc1, Thrsp, Lims2, Slx9, Fam25a, Cycs, Uck1, Naa60, Fpgs, Dpp9, Ufc1, Sgk2, D5Ertd579e, Pdha1, Sh2d4a, Osbpl1a, Lman1, Dctn4,
Aox1, Swsap1, Fam169b, Mrpl35, Maob, Irgm2, Zfp395, Ndufaf4, Ddx39b, Cyp2c37, Cyp27a1, Vtn, Tfpi2, Sorbs2, Son, Gart, Tuba1c, Mospd3, Plcg1, Zc3h6, Slc2a9, Pctp, Kng1, Dhps, Depdc7,
Tst, Mpst, Etfdh, Caml, 4930579G24Rik, Xpo6, Rbm27, Mmachc, Eif4ebp3, Cobl, Ccdc163, Nelfa, Ncald, Nat2, Mup9, Atf6, Xrcc1, Gosr1, Foxa2, Naprt, Lcat, C9, Mrtfb, Dedd, Tspan4,
Ergic3, Abcg8, Abcg5, 6430550D23Rik, Pbld1, Cnot8, Rabep1, Plg, Plekhg6, Cyp2c54, A930018P22Rik, Rmnd5a, Nr2c1, Mug2, Cyp2e1, Cox20, Cnn3, Tnfaip8l3, Timm8a1, Slc25a45, Eef1a1, Cyp2d26, Selenop, Rtp3, Psme1,
Ate1, Irs2, Cyp2c50, Serpina1c, Mme, Zbtb10, Slc44a3, Mmp11, Chchd10, Bltp1, 2900026A02Rik, Gsta3, Etl4, Abca6, Zfp148, Ugt3a1, Rgn, Il18, Fam50b, Dnajc7, Bco2, Sephs2, Hsd3b1, Aox3, Ttc39c,
Chrdl2, Zbtb43, Bkgd, Fads2, Upb1, Efna1, Trpm1, Lysmd4, Gstm4, Ankrd40, Aldh1a7, Tmem176b, Tmem176a, Slco1a1, Cdc45, Arhgef37, Snx15, Pglyrp2, Hnrnpul1, Hcfc1, Sult1b1, Smyd2, Slc30a10, Lyn, Gcnt2,
Dusp23, Slc40a1, Cdcp1, Xylb, Ttc7b, Dync2i2, Spon2, Hagh, Fahd1, Agbl5, Adgrf1, Snrpc, Nrde2, Abhd2, Ubqln1, Sec23ip, Mmp14, Mettl26, Albfm1, Iqgap2, Wdr82, Mrpl52, Cyp4f15, Hsd3b7, Hpdl,
Gabarapl1, Trmt13, Klhdc7a, Fam53b, Ambp, Zfp37, Slc25a5, Prdx6, Imp3, Crem, Rpl22, Rnmt, Mims1, Serpine1, Pigu, Mesd, Fadd, Exoc6, Csrp3, Zfx, Nr5a2, Map7d1, Fyb2, Smpd5, Serpina1d,
Ctsb, Bcar3, Arsa, Wdfy2, Pex19, Atxn1, Adgrf5, Plin5, Igfbp4, Chp1, Strada, Stap2, Plbd1, Ippk, Csnk1a1, Rusf1, Ca8, Rara, Pemt, C8b, Bag4, Stra6l, Plscr2, Mrap, Fcho2,
Dpagt1, Rbm25, Proz, Nqo2, Mrpl1, Ptprf, Eif4ebp2, E030018B13Rik, Cp, Tent5c, Rdh9, Proser2, Hnrnpd, Slc22a4, Pipox, Pde8a, Pde4b, Gys2, Rsbn1, Pcyt2, Tmem11, Stam, Slc49a4, Mup20, Gdpgp1,
Cib1, Chka, Rffl, Ugt2b36, Mtmr4, Vkorc1, Ubl3, Slc39a8, Dhrs7, Crp, F11, Dkk4, Dus3l, Slc17a4, Bcl2l1, Skil, Oxsm, Fgg, Cfh, Utp3, Ulk2, Spns2, Slc26a1, Pkp4, Pdcl,
Tmbim6, Rilp, Prkag2, Gstz1, Anks4b, Trappc9, Gstp3, Srr, Smg6, Dars2, Pan2, Oplah, Or5m3b, Nsun4, Necab2, Lsg1, Fzd8, Aspscr1, Pus10, Phactr4, Bri3, Aspg, Angel2, Prkab1, Hpn,
2010003K11Rik, Hexim1, Urad, Taf4b, Orm2, Klkb1, Fads6, Dctn6, Tmem120a, Steap4, Snx29, Sfswap, Tmem98, Atp7b, Alg11, Selenoo, Slc16a5, Rgs12, Pzp2, Ptpmt1, Osbpl8, Dynlrb1, Phaf1, Abcd2, Mtus1,
Spen, Pde4c, Ube2u, Apoc2, Osbpl5, Fam193b, Rdh16f2, Inmt, Colgalt2, Taar1, Serpina3k, Immp2l, Fis1, Stk38l, Sec24a, Map2k5, Emc9, Azin1, Ppip5k2, Insig2, Gin1, Sart3, Rab4b, Iscu, Igsf5,
Eif3d, Stard4, Nr1h4, Khk, Dmxl1, Cntrl, Zfp101, Ubap1, Eif4ebp1, Tlr11, Strn3, C1rl, Ywhae, Tada3, Stat3, Fam13b, Cyp2j5, Ctse, Ces2c, Arpc4, Agmo, Zyx, Ppm1k, Mup10, Mocs1,
Fam53c, Deptor, Mtrf1l, Gpr19, Zfp764l1, Ado, Ung, Serpina1e, Nup35, Nin, Gphn, Zfp563, Polr3k, Ormdl3, Ikzf5, Acadsb, Prr13, Polk, Marchf6, Gpr146, Cert1, Sptlc2, Serpina1a, Rsrc2, Kntc1,
Bche, Tax1bp1, Tada1, Arap1, Vnn1, Ppdpf, Ipo8, Gns, Fbxo6, Cyp2d11, Kdm5b, Aqp8, Serpinf2, Nmt1, Fbp1, Dnhd1, Cebpa, Yipf1, Tdo2, Saa4, Rwdd1, Nek7, Fdxr, Cyp1a1, Plin4,
Il17rc, Bod1l, A1bg, Ttc17, Tef, Tec, Kbtbd3, Gulo, Aasdhppt, Naaa, Gde1, Dnajc25, Mia2, Il4ra, Smoc1, Palld, Nos1ap, Fmo1, Chd7, Slc25a42, Rmdn1, Hp, Tmem53, Tmed10, Gprin3,
Asph, Armh1, Rpia, Lonp1, Kyat3, Catsperd, Amn1, Abi1, Foxp1, Dnttip2, Apoh, Ankrd13a, Spata2l, Nt5dc3, Il13ra1, Fam20a, Amfr, Ypel5, Uqcrq, Slc39a9, Erh, E4f1, Ctnnb1, Slc25a25, Hnf1a,
Tkfc, Pm20d1, Mideas, Fcgrt, Fhip1b, Ehhadh, Btbd16, Bloc1s2, Trib1, Mup13, Etfa, Dhx8, Cpeb4, Atxn2, Srsf3, Uchl4, Dbi, Creb3l2, 3110009E18Rik, Ube2g1, Tmem223, Tbc1d13, Nudt19, Mrpl44, Slc17a2
